# prostanoid biosynthetic process

Organism: Rattus norvegicus
Source: Gene Ontology annotations
Aspect: biological process
Evidence codes: IEA electronic annotation; ISO sequence orthology

The chemical reactions and pathways resulting in the formation of prostanoids, any compound based on or derived from the prostanoate structure.

Genes annotated directly (4):
- Ptges2 (prostaglandin E synthase 2): involved in, IEA
- Ptgs1 (prostaglandin-endoperoxide synthase 1): involved in, ISO
- Ptgs2 (prostaglandin-endoperoxide synthase 2): involved in, ISO
- Tbxas1 (thromboxane A synthase 1): involved in, IEA; ISO

Further genes annotated to more specific terms (22):
- Ptges (prostaglandin E synthase)
- Pla2g10 (phospholipase A2, group X)
- Ptgds (prostaglandin D2 synthase)
- Sigmar1 (sigma non-opioid intracellular receptor 1)
- Akr1c8 (aldo-keto reductase family 1 member C8)
- Daglb (diacylglycerol lipase, beta)
- Sco1 (synthesis of cytochrome C oxidase 1)
- Mif (macrophage migration inhibitory factor)
- Ptges3 (prostaglandin E synthase 3)
- AABR07054614.1
- Pla2g4a (phospholipase A2 group 4A)
- Ptgis (prostaglandin I2 synthase)
- Hpgds (hematopoietic prostaglandin D synthase)
- Prxl2b (peroxiredoxin like 2B)
- Pnpla8 (patatin like domain 8, phospholipase A2)
- Ptges3l1 (prostaglandin E synthase 3-like 1)
- Sphk1 (sphingosine kinase 1)
- Cd74 (CD74 molecule)
- Pla2g4f (phospholipase A2, group IVF)
- Bdkrb1 (bradykinin receptor B1)
- Ptges3l (prostaglandin E synthase 3 like)
- Cthrc1 (collagen triple helix repeat containing 1)

Identifier: GO:0046457
Synonyms: prostanoid anabolism; prostanoid biosynthesis; prostanoid formation; prostanoid synthesis
Parent terms: is a unsaturated fatty acid biosynthetic process; is a prostanoid metabolic process; is a icosanoid biosynthetic process
Child terms with annotated genes: prostaglandin biosynthetic process (26)
